TG(20:3(5Z,8Z,11Z)/16:0/20:2n6)
Homo sapiens, Harmonizome dataset HMDB Metabolites of Enzymes

Link: http://www.hmdb.ca/metabolites/HMDB50910
Set type: metabolite
Association: protein-metabolite associations by manual literature curation
Measurement: association by literature curation

Genes (34):
APOA1, APOA4, APOA5, APOB, APOC3, APOE, CD36, CEL, CES1, CETP, CPT1A, CPT1B, CPT2, DGAT1, DGAT2, LIPA, LIPC, LIPE, LIPF, LIPG, LPL, MGLL, MOGAT1, MOGAT2, MOGAT3,
MTTP, P4HB, PLB1, PNLIP, PNLIPRP1, PNLIPRP2, PNPLA3, PNPLA4, SLC27A1
